Organism: Rattus norvegicus
Source: SMPDB, Enrichment Map gene sets
Note: members projected from human orthologs

Genes (20):
Dhtkd1, Mpc1, Dld, Fh, Sdhb, Idh3g, Cs, Dlat, Sdhd, Suclg1, Mdh1, Sdhc, Idh3a, Pc, Suclg2, Pdhb, Idh3b, Aco2, Dlst, Sdha

Pathway: Pyruvate Dehydrogenase Deficiency (E3)
Identifier: SMP0000550
